Compound: indocyanine green
Species: Homo sapiens
Database: DSigDB
Evidence: approved drug, PubChem bioassay activity

Targets (29):
- FEN1 (flap structure-specific endonuclease 1): Potency 19.9526 uM
- CRHBP (corticotropin releasing hormone binding protein)
- TNNC1 (troponin C1, slow skeletal and cardiac type)
- MCL1 (MCL1 apoptosis regulator, BCL2 family member)
- WRN (WRN RecQ like helicase): Potency 44.6684 uM
- ADRB2 (adrenoceptor beta 2)
- SUMO1 (small ubiquitin like modifier 1)
- BCL2L1 (BCL2 like 1)
- TACC3 (transforming acidic coiled-coil containing protein 3)
- ATG4B (autophagy related 4B cysteine peptidase)
- TNNT2 (troponin T2, cardiac type)
- PIP4K2A (phosphatidylinositol-5-phosphate 4-kinase type 2 alpha)
- POLK (DNA polymerase kappa): Potency 22.3872 uM
- POLH (DNA polymerase eta): Potency 7.0795 uM
- ARNT (aryl hydrocarbon receptor nuclear translocator)
- CRHR2 (corticotropin releasing hormone receptor 2)
- DNMT1 (DNA methyltransferase 1)
- NR2E3 (nuclear receptor subfamily 2 group E member 3)
- IDE (insulin degrading enzyme)
- PPP1CA (protein phosphatase 1 catalytic subunit alpha)
- POLI (DNA polymerase iota): Potency 12.5893 uM
- PLIN5 (perilipin 5)
- ABHD5 (abhydrolase domain containing 5, lysophosphatidic acid acyltransferase)
- PLA2G1B (phospholipase A2 group IB)
- IL1B (interleukin 1 beta)
- TNNI3 (troponin I3, cardiac type)
- PLA2G7 (phospholipase A2 group VII)
- PAFAH2 (platelet activating factor acetylhydrolase 2)
- GSTO1 (glutathione S-transferase omega 1)
